# peroxisomal importomer complex

Organism: Canis lupus familiaris
Source: Gene Ontology annotations
Aspect: cellular component
Evidence codes: IBA biological aspect of ancestor; IEA electronic annotation

A protein complex responsible for transporting proteins into the peroxisomal matrix. An example of this complex is Pex14 found in S. cerevisae which has 9 core components and 12 transient interaction partners.

Genes annotated directly (3):
- PEX12 (peroxisomal biogenesis factor 12): part of, IEA
- PEX13 (peroxisomal biogenesis factor 13): part of, IBA; IEA
- PEX14 (peroxisomal biogenesis factor 14): part of, IBA; IEA

Identifier: GO:1990429
Synonyms: peroxisomal import pore; peroxisomal protein import machinery
Parent terms: is a transporter complex
